Organism: Gallus gallus
Source: Gene Ontology annotations
Aspect: biological process
Evidence codes: IBA biological aspect of ancestor; IEA electronic annotation

Genes annotated directly (2):
- A0A8V0ZN40: involved in, IBA
- FLRT2 (fibronectin leucine rich transmembrane protein 2): involved in, IEA

Further genes annotated to more specific terms (3):
- ATVR1 (serine/threonine-protein kinase receptor)
- GATA5 (GATA binding protein 5)
- TGFB2 (transforming growth factor beta 2)

GO term: cell adhesion involved in heart morphogenesis
The attachment of a cell, either to another cell or to an underlying substrate such as the extracellular matrix, via cell adhesion molecules that contributes to the shaping of the heart.
Identifier: GO:0061343
Parent terms: is a cell adhesion; part of heart morphogenesis
Child terms with annotated genes: endocardial cushion fusion (3)
